WDR54 (Homo sapiens): relations recorded in curated interaction databases

WDR54 interacts with ACP7 (IntAct/BioGRID) [PMID 28514442]; APEX2 (IntAct/BioGRID) [PMID 28514442, 33961781]; BCL7A (IntAct/BioGRID) [PMID 28514442, 33961781]; BCL7C (IntAct/BioGRID) [PMID 28514442, 33961781]; BOC (IntAct/BioGRID) [PMID 28514442]; BORCS8 (BioGRID) [PMID 33961781]; CA14 (BioGRID) [PMID 33961781]; CCDC85A (BioGRID) [PMID 33961781]; CCDC9 (BioGRID) [PMID 33961781]; CHCHD4 (BioGRID) [PMID 33961781]; CLEC3A (IntAct/BioGRID) [PMID 28514442]; CST8 (BioGRID) [PMID 33961781]; CUL4B (BioGRID) [PMID 30945288]; DEFB125 (BioGRID) [PMID 33961781]; DMD (IntAct/BioGRID) [PMID 28514442, 33961781]; DOK3 (IntAct/BioGRID) [PMID 26186194, 28514442, 33961781]; DUSP8 (BioGRID) [PMID 27432908]; FLYWCH2 (IntAct/BioGRID) [PMID 26186194, 28514442, 33961781]; GMEB1 (IntAct/BioGRID) [PMID 28514442, 33961781]; GTSF1L (BioGRID) [PMID 33961781]; GYG2 (IntAct/BioGRID) [PMID 28514442, 33961781]; IKZF4 (BioGRID) [PMID 33961781]; LCN15 (IntAct/BioGRID) [PMID 28514442]; MAPK8IP3 (IntAct/BioGRID) [PMID 28514442, 33961781]; MEMO1 (IntAct/BioGRID) [PMID 26186194, 28514442, 33961781].
WDR54 interacts with MPDZ (BioGRID) [PMID 33961781]; MTMR14 (IntAct/BioGRID) [PMID 28514442]; NAGPA (IntAct/BioGRID) [PMID 28514442]; NUDT22 (IntAct/BioGRID) [PMID 32296183]; OSCP1 (IntAct/BioGRID) [PMID 26186194, 28514442, 33961781]; POFUT1 (BioGRID) [PMID 33961781]; PRKN (BioGRID) [PMID 35256949]; PRPF4 (BioGRID) [PMID 33961781]; RBPMS (BioGRID) [PMID 25416956]; RETNLB (BioGRID) [PMID 33961781]; SCGB1D1 (IntAct/BioGRID) [PMID 28514442, 33961781]; SCGB2A1 (BioGRID) [PMID 33961781]; SPANXN2 (BioGRID) [PMID 33961781]; STAC3 (IntAct/BioGRID) [PMID 26186194, 28514442, 33961781]; TKT (IntAct/BioGRID) [PMID 28514442, 33961781]; TRAK1 (BioGRID) [PMID 33961781]; TRIM67 (BioGRID) [PMID 36215168]; TSPY1 (BioGRID) [PMID 33961781]; TSPY3 (BioGRID) [PMID 33961781]; USP16 (IntAct/BioGRID) [PMID 28514442, 33961781]; USP9X (BioGRID) [PMID 33961781]; XPO1 (BioGRID) [PMID 26673895].